Transcription factor: ZNF211 (zinc finger protein 211)
Species: Homo sapiens
Database: ChEA3 tissue library, other lower GI
Content: genes co-expressed with the factor in samples of this tissue

Co-expressed genes (300):
EPB41L5, EIF2AK3, CTD-2331H12.8, TAF1, UHRF2, ZNF322, PEX1, ZNF256, FBXW11, FAM149B1, RBM5, ZNF28, ZNF140, ZNF410, CECR7, CSNK1A1, ANKRD6, RP5-1021I20.4, ADCY10P1, SPTLC1, SMURF2, RP11-1023L17.1, ZRANB1, ZNF75D, RP11-568K15.1,
TUBGCP3, RNF14, ITFG1, ANKRD20A19P, RIC1, WDR89, ARHGAP42, NAB1, CREB1, AC011043.1, API5, CH17-472G23.4, LL22NC03-80A10.6, GPATCH2L, ATP10D, SMG1P2, DONSON, ZNF761, STX6, PAXBP1, SEPTIN2, XX-CR54.1, TTBK2, PRDM4, ZNF518A,
ZNF845, CH17-64J14.4, TRIM39, DGKG, MBOAT1, TMF1, ANKEF1, SLC30A5, ZFP90, TAF5L, TESPA1, SNX18P3, AGK, GTF2I, AC024560.3, ZSCAN20, NBPF8, CCSAP, ZNF41, RAB27B, ZNF12, RBM12B, STXBP5, TMEM260, OSBPL9,
ZNF417, MLLT10, ZNF23, HMGN4, CSNK2A1, BEND3, SMAD1, RPRD1A, IFT70A, MTURN, PSPC1, LHX4, PLGLB1, LRRC37A17P, ZFP62, RMDN2, IGSF5, CH17-5A7.1, ZNF304, ATOSA, UBE3A, ATP5F1AP10, ZSCAN26, MIER3, TAOK1,
NUP133, EIF2S3, ARHGAP11B, ZBTB1, NBPF3, RP11-815J4.6, TAC4, PPP6R3, ACVR2A, ORC3, OBI1, ATXN7L3B, ZNF512, ENPP7P10, SHLD2, ZNF649, PGM3, PCF11, RP11-266K4.1, RGPD6, STAT4, KLRA1P, ZNF137P, ZNF17, SF3B1,
OGT, AASDHPPT, SNRK, ZNF736, RAD52, TMC3, ZNF638, PXYLP1, AKR1B15, SEC22B, PARP4, ZNF700, PFN1P2, MMADHC, GALNT7, HEATR5B, TARDBP, CNTN4, RNF103, ZNF45, FAM220A, RASA1, COL19A1, TRIM44, ZNF337,
RAB40A, MFAP3, POLR2B, RP11-9J18.1, DMTF1, CC2D2B, AP5M1, CEP192, RP11-504P24.3, RRN3, ZNF224, PPP2R2B, ZC3H11A, ZNF549, ARIH1, WRN, HNRNPA1P16, ARK2N, B4GALT6, SMG1P6, RAB11FIP1P1, ALG1L2, C3orf38, SUCLA2, ZMYM4,
P2RY1, PARP8, HLA-L, RASGRP1, ADAM20, B4GALNT2, RELCH, LRRC37A16P, CARINH, ZNF462, STXBP4, TRAPPC11, AMMECR1L, ARMCX4, ZNF436, MOSMO, RMP64, GPR63, MOB1A, RP11-453N18.1, EIF4B, ZNF416, PRKCH, DYRK1A, FAN1,
GNRHR, ANKRD18EP, SLC71A2, ALG10B, KANSL1L, BMS1P17, TET3, SMAD4, EFL1, ZNF808, USP30, ADO, NUTM2D, ASXL3, SCG3, ZKSCAN2, ROCK1, TAB3, ZNF627, ZNF468, CTD-2083E4.5, MCM9, IGFL4, GOLM2, ZNF699,
ZNF823, RP11-308D16.2, ATF2, LDHAL6FP, HNRNPU, RP11-726G1.1, SYNJ2BP, EHBP1, FAM184A, RPS6KB1, WDR11, OR2C3, DYNC1LI2, PUS7L, ALG10, SLC25A24, HAPSTR1, IFT70B, TASOR2, SACM1L, DET1, LRIG2, CASP8AP2, UNC119B, ZMYM2,
TMX2P1, ZNF550, DENND6A, NARS2, SMARCA2, RP11-496H1.1, ATP2C1, OPA1, FOXJ3, GALNT11, L3MBTL1, ZNF571, TTN, ZNF229, ZNF441, ZNF780B, KLHL12, FBXO38, USP31, VDAC1P8, DMXL2, BICRAL, SLC35A5, NCBP1, COG3,
RC3H2, RP11-526A4.1, ZNF780A, MORC3, DHX15, MTAP, H2BC21, ZFYVE9, ZBED5, DPY19L4, ZNF776, ZNF564, RBL2, ZNF623, NPIPP1, BCLAF3, HLA-DPB2, HDX, ZNF782, MATR3, GOLGA2P11, PTEN, CHSY3, SP3, CTD-2311M21.2
